IRF4 (interferon regulatory factor 4)
Homo sapiens, ChEA3 tissue library, breast

Content: genes co-expressed with the factor in samples of this tissue

Co-expressed genes (300):
GPR155, NDUFA5P7, OR5D2P, TAS2R40, ZNF736P1Y, RP11-484D4.3, XXBAC-BPG181M17.5, NIFKP6, AC020550.7, RPS12P28, IGLVV-58, LYPLA1P3, PRDX2P4, CEP57L1P1, RP11-326C3.4, TXK, OR10V3P, RPS15AP18, OR10Z1, AC000077.2, RPL21P123, MTCO1P30, RP11-157K17.5, AC002486.2, RP11-325E14.2,
MTCO3P1, SEMG2, RPL23AP15, RPS16P8, BIRC8, RP11-259F16.3, TAPBPL, AC068522.4, HSPA13, RP11-405A12.1, STXBP2, FCRL6, AC002543.2, TRAV36DV7, NPM1P45, GPR150, GUSBP2, RPL5P22, PIGUP1, WI2-89927D4.1, SCHIP1, CCDC141, AC141586.5, SEPTIN12, LCK,
NPM1P33, VPS54, GRIK5, UBA52P6, RPS26P13, ENTPD1, RPL23AP61, NPM1P18, OR5BN2P, NPM1P31, RBBP6, CAPN7, XPO6, NPM1P48, RP11-779O18.2, BORCS6, RP11-286H14.4, IGHVII-44-3, RP11-106D4.3, RPL23P10, SLC35D2, MTCO1P48, RPS26P8, VAMP1, HSFY2,
RP11-65J3.6, IQCB2P, RP11-232L2.1, ZNF224, RP11-462D18.2, NPM1P12, RPS14P8, RPL18AP15, RLIMP1, RPL3L, KBTBD8, MDGA2, NPM1P34, NPM1P46, HNRNPA1P3, RP11-696N14.3, RP3-405J10.5, NPM1P52, RP11-428G5.7, IL4I1, SUCLG2P4, NPM1P35, ASB4, AC004692.5, RP1-199J3.5,
RP11-81M19.1, ATP6V0E1P1, RBBP5, RP13-16H11.9, VN2R3P, DNAJC28, TRBV14, TRGV10, NPM1P6, TRUB2, RP11-85G20.1, MTND5P14, GLIPR1L1, RNF103, RPS4XP20, PLPP6, ANKRD34A, PLA1A, OR10AE1P, PCDHB11, RP11-321E2.9, PDILT, ING5, GOLGA5P1, SLAIN2,
RGN, GMFG, CYP2F2P, RP11-574K11.31, LRRC43, NPM1P9, ANKRD53, ACTRT3, RP11-244H3.4, NPM1P24, SERPINB10, STPG2, RP11-9J18.1, GCNA, RP11-104C4.6, TRBV18, RP11-313M3.1, RP3-347M6.2, ZNF101P2, IGHV3OR16-9, RPL21P71, NPM1P25, ZNF602P, RPL18AP14, NOP56P3,
RP1-303A1.1, CTD-2285G11.1, POLRMTP1, ELOBP2, SARAF, TSPY5P, NPM1P49, FITM1, VN2R19P, RP11-382N13.3, NPM1P22, CTD-2184D3.1, ZNF211, IGLV1-36, LCN10, CTD-2122P11.1, YWHAZP4, CEP85L, RP11-778D9.4, TRAV6, TWF1P1, CDKN2AIP, AC006386.1, AC012005.1, RPL23P2,
RP11-193H5.8, TCP1P1, VAMP4, NPM1P19, XPO6P1, CTD-2161E19.1, TERF2, NPM1P11, ANKRD42, RP11-624J6.2, CALM1P2, PABPC1P6, RNF214, KLF4P1, RP11-75L1.2, RP11-119F7.3, RPS15AP11, TPM3P8, ARSF, CTSLP2, SMIM35, RPL5P1, MTCO1P1, AOC2, GRM7,
DPP10, RP1-232L24.4, SLC25A5P2, INPP5B, CTH, RP11-259P15.3, AC005251.3, YTHDF2P1, JMJD6, RP11-188I24.1, BBS12, NPM1P42, CXCR2, AC025750.5, CCDC146, SDHAF4, RP11-321E2.7, ZNF208, MUCL3, HSPD1P6, RP11-204C16.4, LA16C-306E5.1, NPM1P21, OR2L2, RPL23AP70,
DEF6, ANKRD16, CALM1P1, MARK2P8, CFAP184, RP11-621K7.1, AC027612.3, HLA-DMB, AC009963.6, PCDH15, ATP6V0B, CEP76, RP11-341D18.6, RP11-23J18.1, PLRG1, NPM1P23, ZNF530, CNTNAP5, RP11-115L11.1, SLC37A3, FAR2P1, USP9YP21, SPATA6L, DSCR4, CCDC24,
ACTG1P17, PTGR2, MISFA, RP11-267J23.4, PTP4A2P1, RP11-353H3.1, MAEL, RP11-686D22.3, NPM1P29, YWHAZP2, GBA3, DUXAP7, PRR19, IKZF3, CD28, SLC12A1, NAP1L3, TULP2, RP11-490K7.4, RP11-262D11.2, DNAJB1P1, BAG3, HSPH1, RP11-358L22.2, RP11-321E2.8,
NPM1P5, NPM1P51, SERF1A, MDS2, SIRT1, RP11-330L19.1, PACRG, HLA-DPA2, LARP4P, NPM1P37, ERAP2, RPS3P6, FBXO16, ALOX5AP, HSPA1A, NPM1P30, KARS1P3, BEND4, NPM1P2, ZNF200, HSPD1P5, TCF24, MYO18A, YWHAZP6, NUDT9
